Organism: Homo sapiens
Source: ChEA3, GTEx co-expression library
Content: the 300 genes whose expression follows the factor's most closely across GTEx samples

Co-expressed genes (300):
POGZ, ZRANB2, PNISR, DDX17, TTC14, LENG8, RBM5, STX16, ZNF638, NKTR, ZNF518A, SRSF5, ZNF83, ARGLU1, CEP290, POLI, TIA1, AHSA2P, THOC1, INTS3, ZNF135, SRSF11, ZNF512, HNRNPA3, PAXBP1,
U2SURP, HNRNPH3, ZNF471, PAN2, SENP6, PNN, WDR27, CCDC191, ZMAT1, CARF, CREBZF, CCDC66, EOLA2-DT, LUC7L, BLTP1, RBM39, RBM6, TTLL3, METTL3, CEP95, GFOD3P, ZNF767P, CCNL2, NPHP3, RBM25,
CPSF6, EFHC1, PHC1, ZNF177, CPLANE1, PRPF3, SLC25A27, IFT172, PSMA3-AS1, ZNF559, ZNF793, KHDC4, ARMCX4, MSANTD2, PABPN1, GOLGA8A, TARDBP, GABPB2, ZNF37BP, WDR19, CCNT2, SRRM1, SMARCC2, ZNF514, ZNF251,
ZNF577, ALG13, SH2B1, IFT140, INTU, TSC1, LAMTOR2, SRRM2, LUC7L3, SF3B1, ZNF599, STK36, MRNIP, POLR1HASP, HDAC6, CLK1, CLPP, RSRP1, HNRNPDL, TSC2, ZNF226, EPM2AIP1, ZNF334, SUPT7L, GATAD1,
TRIM52, GIGYF1, CRAMP1, SNRNP70, EP400, BPTF, SIN3B, CEP44, CCDC14, AGO3, MRPS12, MPHOSPH8, POP7, WDR6, TOMM22, WDR33, ZNF528, SRSF1, NUMA1, CIRBP, KAT2A, PARP6, ZNF606, SDHC, TUBGCP6,
ING5, TRA2A, ZNF875, ANKRD36, HNRNPH1, MRPL58, RABL2B, MRPL37, ZBED5, PI4KB, IMP4, SNF8, ERCC3, ZNF248, TIMM10, INTS11, IFT81, FUBP1, MAN2C1, CELF6, CEP164, ZNF76, SENP7, MTA1, INPP5E,
PLXNA3, PSMB6, CHD6, BRD2, CPSF7, ZNF280D, ARID4B, ZFC3H1, ZBED8, HNRNPA2B1, ACIN1, CDK13, ZNF780B, S100PBP, PHF1, SZT2, TASOR, COMMD9, CDK5RAP3, MRPS18C, SF1, CDK9, RBM26, UPF3A, MRPS18A,
CAPRIN2, CEP162, ZNF439, AP2S1, MELTF-AS1, CFAP44, BAZ2B, MAIP1, ZNF345, GRPEL1, DIDO1, TNRC6A, PILRB, SETD5, KMT2A, HCCS, DDX5, OGT, ZBTB26, KLF3-AS1, UBN2, LZTR1, POFUT2, TDRP, PLCG1,
SFPQ, THUMPD3-AS1, ZFP28, MDC1, MALAT1, DDX28, APBB3, SUN1, EMC8, WSB1, ZNF300, PGAM5, DPH7, RING1, HP1BP3, POP4, UQCC3, ABCD4, MRPS16, SMIM12, MAMDC2-AS1, TMEM223, TRMT10C, ZC3H11A, ZNF783,
WDR11, RRP36, LUC7L2, OGA, PSMD7, CHCHD1, EOLA1-DT, KIAA1328, MRPL44, COPS7B, CCDC57, TOMM40L, ATN1, METTL2A, MRPS35, BBS9, ZNF19, ATXN2, PCED1A, PABIR2, KCTD7, RNPC3, HAUS5, OFD1, GPKOW,
SPEF2, SREK1, PAN3, MRPS10, ZNF607, DIP2A, TMEM8B, ZNF451, ANKS3, MON2, MRPL15, PRPF39, CDAN1, PLA2G6, NCBP2AS2, CDRT4, IMP3, ZNF692, KPNA5, SEC31B, RTEL1, HEMK1, MLH3, SEPTIN7P2, ASXL1,
DDX39B, PPWD1, MRPS22, SMPD4, LRRC37A3, CHMP6, ZNF662, ZNF789, UNK, PSMA5, NSUN5P1, WBP1, RAMAC, PHIP, GOLGA8B, CABIN1, TAF1C, NOP10, WDR90, VPS13C, MRPS11, L3MBTL1, KLHDC1, ZNF841, LSM12

Transcription factor: DMTF1 (cyclin D binding myb like transcription factor 1)
